# lipid droplet

Organism: Homo sapiens
Source: miEAA, miRPathDB GO Cellular component mature

microRNAs (4):
- hsa-miR-6759-5p
- hsa-miR-30a-5p
- hsa-miR-193b-3p
- hsa-miR-100-5p
